# MPT_DECREASED_CLASSIFIED_TUMOR_INCIDENCE

Organism: Mus musculus
Source: MSigDB 2026.2.Mm, tumour phenotype ontology

less than the expected number of tumors with a specific classification type in a given population in a given time period

Members (7):
Cdkn1a, Foxn1, Nop53, Pak1, Psme3, Tspan3, Zfp871

Exact source: MP:0010283
